# intramolecular

Organism: Homo sapiens
Source: Harmonizome dataset GeneRIF Biological Term Annotations
Set type: biological term
Association: gene-biological term associations from literature-supported statements describing functions of genes
Measurement: association by literature curation

Genes (133):
- ABCA1 (ATP binding cassette subfamily A member 1)
- ABCB6 (ATP binding cassette subfamily B member 6 (LAN blood group))
- ABCC8 (ATP binding cassette subfamily C member 8)
- ABCG2 (ATP binding cassette subfamily G member 2 (JR blood group))
- ADM (adrenomedullin)
- AFP (alpha fetoprotein)
- ANK2 (ankyrin 2)
- APOA1 (apolipoprotein A1)
- APOE (apolipoprotein E)
- APP (amyloid beta precursor protein)
- ARL13B (ARF like GTPase 13B)
- ASRGL1 (asparaginase and isoaspartyl peptidase 1)
- ATOX1 (antioxidant 1 copper chaperone)
- AURKA (aurora kinase A)
- B2M (beta-2-microglobulin)
- BCL2 (BCL2 apoptosis regulator)
- BIN1 (bridging integrator 1)
- CASP3 (caspase 3)
- CASP6 (caspase 6)
- CHEK2 (checkpoint kinase 2)
- CLCN5 (Cl-/H+ antiporter 5)
- CLIC1 (CLIC family member 1)
- COL4A3 (collagen type IV alpha 3 chain)
- CR2 (complement C3d receptor 2)
- CSTB (cystatin B)
- CTTN (cortactin)
- CYP2C9 (cytochrome P450 family 2 subfamily C member 9)
- DEFB103B (defensin beta 103B)
- DHX36 (DEAH-box helicase 36)
- DHX9 (DExH-box helicase 9)
- DNM1 (dynamin 1)
- DPYSL2 (dihydropyrimidinase like 2)
- DSP (desmoplakin)
- DUOX2 (dual oxidase 2)
- DUSP12 (dual specificity phosphatase 12)
- DUSP6 (dual specificity phosphatase 6)
- DYNC1H1 (dynein cytoplasmic 1 heavy chain 1)
- DYRK1A (dual specificity tyrosine phosphorylation regulated kinase 1A)
- EDN1 (endothelin 1)
- EGFR (epidermal growth factor receptor)
- ELN (elastin)
- EPB41 (erythrocyte membrane protein band 4.1)
- ERBB2 (erb-b2 receptor tyrosine kinase 2)
- ERO1A (endoplasmic reticulum oxidoreductase 1 alpha)
- ERVW-1 (endogenous retrovirus group W member 1, envelope)
- FMR1 (fragile X messenger ribonucleoprotein 1)
- FOXO3 (forkhead box O3)
- GBP1 (guanylate binding protein 1)
- GDF5 (growth differentiation factor 5)
- GH1 (growth hormone 1)
- GHR (growth hormone receptor)
- GLRX (glutaredoxin)
- GLRX2 (glutaredoxin 2)
- GLTP (glycolipid transfer protein)
- GPR61 (G protein-coupled receptor 61)
- HCRTR1 (hypocretin receptor 1)
- HCRTR2 (hypocretin receptor 2)
- HSP90AA1 (heat shock protein 90 alpha family class A member 1)
- IGFBP2 (insulin like growth factor binding protein 2)
- IRAK1 (interleukin 1 receptor associated kinase 1)
- ITCH (itchy E3 ubiquitin protein ligase)
- ITK (IL2 inducible T cell kinase)
- JAK3 (Janus kinase 3)
- JUN (Jun proto-oncogene, AP-1 transcription factor subunit)
- KCNJ4 (potassium inwardly rectifying channel subfamily J member 4)
- KIF1A (kinesin family member 1A)
- KRAS (KRas proto-oncogene, GTPase)
- LCT (lactase)
- LDB1 (LIM domain binding 1)
- LDLR (low density lipoprotein receptor)
- LEP (leptin)
- LHCGR (luteinizing hormone/choriogonadotropin receptor)
- LMNB2 (lamin B2)
- LMO4 (LIM domain only 4)
- LRRK2 (leucine rich repeat kinase 2)
- MAPRE1 (microtubule associated protein RP/EB family member 1)
- MAPT (microtubule associated protein tau)
- MGLL (monoglyceride lipase)
- MSH6 (mutS homolog 6)
- MUC5AC (mucin 5AC, oligomeric mucus/gel-forming)
- MYC (MYC proto-oncogene, bHLH transcription factor)
- NCF1C (neutrophil cytosolic factor 1C (pseudogene))
- NDUFA8 (NADH:ubiquinone oxidoreductase subunit A8)
- NDUFB7 (NADH:ubiquinone oxidoreductase subunit B7)
- NDUFS5 (NADH:ubiquinone oxidoreductase subunit S5)
- NEK7 (NIMA related kinase 7)
- NHERF1 (NHERF family PDZ scaffold protein 1)
- NME1 (NME/NM23 nucleoside diphosphate kinase 1)
- NOS1 (nitric oxide synthase 1)
- NOS2 (nitric oxide synthase 2)
- NOX1 (NADPH oxidase 1)
- NOX5 (NADPH oxidase 5)
- NUMB (NUMB endocytic adaptor protein)
- NXF1 (nuclear RNA export factor 1)
- PDCD6IP (programmed cell death 6 interacting protein)
- PDIA2 (protein disulfide isomerase family A member 2)
- PDZK1 (PDZ domain containing 1)
- PGR (progesterone receptor)
- PLCD1 (phospholipase C delta 1)
- PLEKHG6 (pleckstrin homology and RhoGEF domain containing G6)
- PLK4 (polo like kinase 4)
- PRDX5 (peroxiredoxin 5)
- PRKCE (protein kinase C epsilon)
- PSEN1 (presenilin 1)
- PTEN (phosphatase and tensin homolog)
- PTPN11 (protein tyrosine phosphatase non-receptor type 11)
- PTPN22 (protein tyrosine phosphatase non-receptor type 22)
- RECQL5 (RecQ like helicase 5)
- RGS14 (regulator of G protein signaling 14)
- SERPINC1 (serpin family C member 1)
- SLC24A2 (solute carrier family 24 member 2)
- SNCA (synuclein alpha)
- SOD1 (superoxide dismutase 1)
- SOS1 (SOS Ras/Rac guanine nucleotide exchange factor 1)
- STAT3 (signal transducer and activator of transcription 3)
- STIM1 (stromal interaction molecule 1)
- SUMO1 (small ubiquitin like modifier 1)
- SUOX (sulfite oxidase)
- TBX5 (T-box transcription factor 5)
- TDG (thymine DNA glycosylase)
- TNNC1 (troponin C1, slow skeletal and cardiac type)
- TNNI3 (troponin I3, cardiac type)
- TNNT2 (troponin T2, cardiac type)
- TP53 (tumor protein p53)
- TP53BP2 (tumor protein p53 binding protein 2)
- TPMT (thiopurine S-methyltransferase)
- TPO (thyroid peroxidase)
- TPP1 (tripeptidyl peptidase 1)
- TRIM28 (tripartite motif containing 28)
- TSHR (thyroid stimulating hormone receptor)
- TWNK (twinkle mtDNA helicase)
- USP25 (ubiquitin specific peptidase 25)
- WASL (WASP like actin nucleation promoting factor)
